Organism: Homo sapiens
Source: Harmonizome dataset CTD Gene-Disease Associations
Set type: disease
Association: gene-disease associations by manual literature curation
Measurement: association by literature curation

Genes (1624):
LMX1B, PLAU, F7, ASPG, POMC, TNF, CASP3, IL6, BCL2, BAX, CXCL8, IL1B, ABCB1, CYP3A4, TP53, VEGFA, CCL2, CAT, SOD2, RELA, FAS, JUN, IL10, GSTP1, CYP2C9,
CDKN1A, CASP8, TGFB1, CASP9, DDIT3, HMOX1, EGR1, IFNG, NOS2, AKT1, ABCC2, UGT1A1, FOS, MYC, MPO, ALB, AGT, PTGS2, MAPK3, NFKB1, ABCC3, CYP1A2, MAPK1, ABCC1, PARP1,
IL1A, COL1A1, VCAM1, IGF1, TNFSF10, MMP9, EDN1, CYCS, GADD45A, EGFR, IL4, NR3C1, GPX1, CASP1, CCL3, NR1I2, FASLG, MCL1, GSTM1, CYP1A1, DUSP1, MMP2, ABCG2, SOD1, PPARG,
H2AX, PRL, CYP2E1, FGF2, ABCB11, NUPR1, BCL2L1, BNIP3, CDKN1B, ID2, THBS1, CCN2, NFKBIA, NPPB, SLC22A7, CTNNB1, CFLAR, NFE2L2, NPPA, F2, ABCC4, TFRC, EDNRB, NOS3, BAK1,
PRNP, BDNF, NQO1, TAC1, MGMT, PLA2G4A, CCL5, KLF4, BBC3, RB1, BID, GSK3B, CXCL1, EIF2AK3, SPP1, GCLM, SLC2A3, GFAP, TAGLN, CSF2, CEBPB, SLC22A6, TGFB2, FDFT1, ALDH1A1,
IL2, CES2, HSPA5, TNFRSF1A, HSPB1, GSTT1, SLC22A5, ATF4, NGF, TNFAIP3, SLC22A2, SELL, IL18, ACKR3, FOSL1, AIFM1, HIF1A, TNFRSF10B, BIRC5, BIRC2, CLU, SLC22A1, STAT3, CCND1, KRT8,
XIAP, MAPK8, REN, SLC22A8, GPX3, HSPD1, CYP1B1, INHBE, HSPA1A, BAG3, ERBB2, HGF, HSPA8, LEP, MMP1, CD44, GCLC, SERPINE1, TIMP2, CYP2C19, CASP7, TXNRD1, TYMP, PRC1, G0S2,
HBB, CDK2, RGS4, SCD, ATF3, ICAM1, FABP1, MAPK14, PROC, PLP1, MAP2K2, CYP3A5, ABCC6, RRM2, SRXN1, DEPP1, ODC1, MBP, FYN, MDM2, CREB1, CHEK2, IL1RN, IGFBP3, HSPA1B,
TH, PLG, CYP2B6, LDLR, GEM, TNFSF9, POR, CRYAB, GBP1, EGR2, CXCR4, F3, SPARC, XBP1, TFPI, TFAP2A, CA12, PTGS1, SLC2A1, CASP2, TIMP1, UGT1A6, GAPDH, PLAT, TOP2A,
CASP6, CYP2D6, EPHX1, PRKCB, ATP1A1, MMP3, GJA1, STAT1, HSD11B2, RPS6KB1, IL12B, XDH, FN1, S100A4, ID3, TAP1, CAPN1, CYBB, BTG1, BHLHE40, PRKCD, GADD45B, PHYH, ASNS, CITED2,
CCNB1, IER3, ANGPTL4, NEDD9, IER5, MT2A, CDKN1C, PPP1R15A, COL3A1, INHBA, BIRC3, MMP14, TOB1, AQP1, MAOA, VDR, LHB, CXCL10, PROCR, GUCY1B1, SRM, CAPN2, CADPS2, CNR1, ABCB4,
WIPI1, SGK1, MMP13, AVP, DKK1, FSHB, CRP, MAP2K1, CCND2, EGF, KLF6, NR0B2, TRIB3, CTSB, BSCL2, EDNRA, JUNB, CPT1A, ATM, HBEGF, GDF15, G6PD, RFC3, CD14, HSD11B1,
TLR4, DDIT4, BCAT1, SOCS1, VIM, PRKCE, PENK, PF4, PHLDA3, TIMP3, SERPINB2, DHCR24, TNFRSF11B, E2F3, UGT1A3, CXCL12, PTK2, IGFBP2, ADM, CP, PDE4B, DUSP4, OTC, CREM, SAMHD1,
RGS16, AKAP12, PLIN2, PPP3CA, TYMS, NOS1, CRH, ARL6IP5, SRGN, CEBPA, UGT1A8, CDK4, FASN, CDH1, GSTA1, DCXR, CCL4, APP, AURKA, PCNA, CYP19A1, CCL11, PIGA, INSIG1, CXCL2,
RELB, ANXA4, GSR, CASP4, SELE, ANKRD1, MAP3K1, PECAM1, CTSL, MTUS1, CYP2C8, MT1G, SLC16A6, IL12A, AKR1C2, E2F1, IGFBP4, ABCC5, SLC3A2, CFTR, TMEM97, FOSL2, LCN2, LOX, HMGCS1,
CHEK1, ST3GAL6, IL5, BAD, MCAM, PPARD, APOE, SAT1, CAV1, RPS6, SLC30A1, GNAI2, CCL20, CAMK2A, IGF1R, S100P, UCP2, PDGFB, PDK1, GAMT, DUSP10, AKR1C3, PPARA, AIF1L, SQSTM1,
SLC22A4, RRAS, PKP2, CD274, RAD51, MYH7, HOMER1, APAF1, EPO, TRIB2, TJP2, CD86, ADIPOQ, TNC, CCNG2, ATP7A, S100A11, APEX1, STAR, NFE2L1, RAC1, CDC25B, ATF5, ENC1, DUSP6,
HDAC4, YWHAE, BIK, CCNG1, BCL2L11, SLC7A11, CKB, SFXN1, TGFBR3, LPL, GSN, VNN1, FOXO1, IRS1, NDRG2, TXNIP, SDC1, IFRD1, LSS, ITPR1, CCNE1, BASP1, PLA1A, CDA, NRP1,
MSMO1, SLC10A1, SORBS1, SERINC3, BCAR3, BRCA1, ISG20L2, COBL, COL18A1, FGF7, EIF4EBP1, PCDH7, CCNA2, SOCS3, FMO1, TP53I3, SPON1, AREG, NEFM, CHAC1, NR1I3, PRLR, FLT1, EREG, EFNA1,
THNSL2, ZNF202, NR4A2, GNAS, FKBP5, FBXO32, BAMBI, CTH, S100A10, PLAUR, CYP2S1, FOXO3, NGFR, HERPUD1, PLCB1, SQLE, IL1R1, BTG2, SP1, KLF5, MMP7, SPHK1, UCP1, TAT, MT1X,
MME, TUBA4A, MIR150, S100A9, ERBB3, C3, PMAIP1, TRAF2, BTG3, ATP7B, IL11, CDC25A, HSPA2, GDNF, PPP1R1B, CCKBR, HRAS, IGSF3, LMCD1, NINJ1, CPS1, SESN2, LIMCH1, TGFBR2, SFRP2,
MT1E, PER2, ARG1, MARCKS, HTR2C, PMP22, CSF1, RGS2, ST14, HTR3A, ALDH2, CA2, ANGPT1, STMN1, NR3C2, MYOF, FST, HAS2, POSTN, ATP1B1, GPX2, IL13, ACO2, RHOA, SLC12A1,
MAP2K4, TEK, KRT18, ZFP36L1, TGFA, CXCL5, SERPINA1, BCL3, APOB, ALAS2, NR4A1, TNNI3, MT1A, CD151, MAPK10, SLPI, ADRB2, KDR, TMEFF1, SIRT1, DNMT1, MTOR, ABCA1, ENPP2, UGT1A10,
PHLDA2, MAP3K8, NFIB, IGF2, LIF, BECN1, KCNK1, DMAC2L, GAD1, DPYSL3, ADORA2A, CYC1, SLC1A2, ANXA1, CCND3, MAPK9, SLCO4C1, ORM1, IL15, FHL1, REL, ADCY7, GSTM2, CALCA, ALDOA,
CISH, EGR3, ETS2, LAMC2, GSTA2, FANCG, HSDL2, NOX4, B2M, WNT4, VCL, FGA, ME1, HMGCR, BIN1, FSCN1, RORA, CANX, MEF2C, LMNA, HPGD, DPYD, MKI67, BIRC6, SLC27A2,
IL6R, NT5E, CD40LG, MXI1, HSPE1, MAP1LC3B, NCF1, NRIP1, E2F8, CBR1, SNCA, MAP4K4, CMBL, ERBB4, IKBKB, BUB3, DCAF8, METRN, DMD, KIF23, SRSF7, ISG15, NAA38, DNAJB1, CD36,
F2R, SFN, APOA1, PON1, PTEN, RGS1, IRAK2, SLC25A1, SLC16A1, GLRX, SESN1, SHMT2, VWF, TCF4, MAPT, GSTM3, SOD3, BMP4, BMP2, TRIM2, CPT2, TUBB3, EIF2A, GAST, LSP1,
CCR5, RPS27L, SEMA4D, UGCG, PDIA4, DHFR, NBN, ESD, PRDX2, ASS1, IRF1, INS, TF, SCARB1, KLK6, LIMK2, DNASE1, SEPTIN4, SLCO2A1, PXN, TP53INP1, KMT2A, SORL1, FADS1, CD83,
ACHE, SREBF1, ADAMTS1, UPK3A, ACE, FABP4, TMEM200A, EPOR, PRKACA, ANG, GFRA1, RFTN1, TUBA1A, C1S, AKT2, JUND, CTSD, TPD52L1, SLC4A4, TMSB4X, RRM2B, TDO2, SIK1, LGALS3, CD55,
PDGFRB, TNRC6A, MLLT3, RPS14, SATB1, ABCG1, GPNMB, SERPINC1, SLC20A1, COL1A2, CALD1, SORT1, HSP90AA1, CEBPD, IL33R, PTK2B, PTGIS, CCL22, PPL, ACO1, SRI, SOCS2, CD40, TGFBR1, CLDN1,
GRN, GJB1, JAG1, MAOB, PKM, DRAM1, FOXC1, COA7, NCF2, S100B, CCR7, TFF3, PDCD4, UCHL1, CD38, MSH2, ABTB2, MATN2, RARA, ALDH3A1, HSD17B4, JAK1, GAP43, DPP4, CALB1,
CYBA, COL5A2, SRSF1, TNFRSF19, PLD1, PTGES, DLK2, NFATC4, MPZL1, SLC31A2, STC1, MX1, DNAJA1, RXRA, CPE, TPI1, FADD, TLR2, CPN1, STBD1, NPL, LGALS7, PPP1R2, TENT5A, NRN1,
TRIM63, KEAP1, ACADVL, ASAH1, SLC39A8, C1QA, FAM171A1, TNFRSF10A, CDKN3, PLK1, UNG, CRABP1, LYZ, RAB20, PSD3, FAM107A, BMAL1, SLC6A6, HTRA1, CYP27A1, HSF1, GHR, TGFB3, CCN1, ITGAM,
DIABLO, CSF3, RND1, NFAT5, CSTA, INA, GPR137B, SMOC2, CRHBP, FADS2, S100A6, RELN, MGST1, MAP2K3, S1PR1, HDAC1, SORBS2, SCN1B, SLC6A12, MYO6, PSME4, SRPX, NR5A2, F2RL1, APOD,
ARRDC3, PARK7, HMGB2, ELOVL6, ERCC1, IL2RA, XRCC5, RPL6, ECHS1, GUCY1A1, RGS13, SOS1, TANK, CHGA, SLC12A3, BST2, ATF2, TNFRSF1B, DRD1, CDKN2A, MMP10, PDGFRA, HSP90B1, MUCL1, MEST,
CYLD, ADIPOR2, ARG2, DGAT1, DNAJB9, DBP, CEACAM1, TEX261, IGSF10, KLHL23, SYBU, PRDX6, NAMPT, ITGB4, FHL2, ECI1, PFKFB4, TNFSF4, SULT1A1, CDO1, DUT, WNT5A, CIRBP, LPIN1, VCAN,
EIF2S1, GRIN2A, EFHD1, GRINA, FLNC, SLC22A9, NPR1, PNPLA3, HSP90AB1, SYNPO2, ATP8B2, HELLS, TGIF1, NBL1, VGF, MMD, DPYSL4, TRPV6, HPCAL1, IDI1, TNFRSF12A, TSC22D1, INKA2, SYTL1, NES,
CLDN4, ITGB2, GCH1, FGFR1, HLA-G, IREB2, ALAS1, FNBP1, DLC1, STAT5A, PER1, WT1, CDK1, HMGCS2, AQP3, FOSB, PDIA3, PIR, KLF2, KPNA2, KITLG, GZMA, RIPK2, TMT1A, RUNX3,
DENND5A, IL27RA, FBN1, ALAD, FGFR2, PPIB, DSC2, KCNH2, MEF2A, SLC46A1, NAT2, DHRS2, PTPRK, CD74, MSH6, DCAF4, PNMA2, SLC2A2, PPARGC1A, NFKB2, PRKDC, CBR3, HMMR, SOX4, HDC,
IFIT1, PDK4, CRIP2, DBF4, MASP1, CHN1, MT1M, PARM1, GADD45G, EPCAM, IGFBP5, GPAM, SDC4, TJP1, CYP2A6, CALM2, CDCA7, HPN, SLC5A3, LPO, ANK3, H2BC21, GAL, LIPC, CREBBP,
ALPK2, TMTC1, DOK4, CFB, BCL6, MAP2, LMNB1, PFKFB3, NME1, PRKCZ, DDB2, ANKRD37, PIK3R3, KAT2B, DBN1, CCNL1, SUCLG1, SELP, AKR1C1, FAM167A, PIK3R1, EMP1, ARC, EMP3, RBPMS,
GLDC, CHI3L1, SBSPON, XRCC1, HK2, CUX2, IFT25, RNF144B, MAGEA6, BOK, UGDH, RAD51C, MT1F, GPAT3, GRPEL1, ATP2A2, UGT1A7, SLC18A2, HAMP, CD68, TPM3, ATF6, EIF1AX, ARAP2, TMEM98,
PSMD12, ISYNA1, CD8A, LOXL1, TRAF6, VTN, FOXQ1, GBE1, EIF4A2, BLM, HPSE, TNFSF11, GABRA1, LDHA, ZNF45, GABRA2, DST, RAMP1, SPON2, IRF9, S100A8, CYP2C18, HLA-A, PLLP, KANK1,
DEPTOR, NAIP, CKS2, IL17A, GSTT2, LDHB, COL4A1, IL1R2, BCL2L2, ZFP36L2, CSRP3, CAMK4, MYLK, ANXA2, TRPV1, ANGPT2, IFITM1, IFIT2, FBL, ART3, EEF1A1, NCOA2, PKLR, GSTO1, PATJ,
SERPINH1, KLF10, HADH, FMOD, MANEA, RGL1, ADRB1, NPTXR, C21orf91, CDC42, ERN1, BUB1, MCM4, CTSH, IGFBP7, PLSCR1, RPS19, MDK, SLC22A3, PDYN, CX3CL1, SCNN1A, MAP2K6, PTP4A1, ACACA,
MR1, RNF19B, SURF4, JCHAIN, TERT, MAP1B, YWHAG, LGALS3BP, TCF19, SLC5A5, FTH1, RBBP4, PRKCA, CAMK2D, SEC14L1, FAM20C, RGS17, TYK2, AP1S2, GH1, TXN, PBX2, STK17A, TMTC2, TAFA5,
SRC, BUB1B, GSTA3, GABBR1, PCSK9, SERPINA3, EEF1G, TUBB, BARD1, LUM, SLC16A3, IRAK1, PAICS, TNFAIP6, CDKN2B, MGLL, SLC17A6, CTNND2, MMP16, WDR26, PLXNB2, DTX4, XPC, VLDLR, KIF20A,
GRIA2, ACTG2, POLA1, PGF, ADORA2B, AHR, UGT2B7, CYP26A1, ACOX1, CRABP2, PSRC1, PTPRF, APCS, HNF1A, SERPING1, PLEKHG1, FRMD3, TRIM28, THRSP, CYP4F2, G3BP1, PPID, PKIA, KIF3A, SMTN,
IRX3, PALS2, COL15A1, ELK3, TENT5C, GRB7, ZMYND8, CREBRF, LPAR1, PLTP, ELN, HMGA2, TSC2, PTGER2, BDKRB1, NEFL, NPY, GSTA5, EHHADH, MAPKAPK2, PSAP, PELO, LRIG1, LCK, CSNK2A1,
SFTPB, BACE1, CD70, SEC62, NEFH, HNF4A, STAT6, IL23A, TFPI2, IL3, IL7R, HTATIP2, HES1, PLPP2, MCCC2, NDRG1, LRBA, BAIAP2L1, ANK1, CKMT1B, TSC22D3, HIPK2, AXL, KRT17, NOL3,
PTMA, ID4, FAM234B, CDC6, ACTC1, GRIA3, NR2F2, SERPINE2, SLC1A4, MIR21, GDPD3, MAP3K12, CAP2, ADAM19, MAP7, MAPKAPK3, ENTPD1, ARHGEF2, ARL4C, RASSF4, TJP3, H2BC4, ACVR1C, GAS2, SNRK,
SELENOM, NAT1, OCLN, MFSD6, GATA5, ZNF148, GABRB3, AK4, ERP29, THY1, MUC1, MYBL2, TTR, FANCC, AKR1B1, ANK2, UBE2C, MCM2, PRICKLE1, MLLT11, ATP6AP2, ZBTB10, STXBP1, FRMD4A, MAPK7,
TFF1, LYN, RNASE4, UGT2B17, FDPS, MCM6, CSF1R, PFKP, MCM10, THRA, SLC40A1, ACADM, DDAH2, ATXN1, HINT1, SLK, PLAC8, IGFBP1, NEXN, MIR26B, TANC2, NOTCH1, CDH2, GPX4, SLCO2B1,
TRIB1, PHLDA1, SLC47A1, COCH, THBS4, HNRNPAB, NEK6, TIPIN, XAF1, MAG, ACTB, PYGL, UPP1, TRH, FGF21, DECR1, GPT, BLVRB, NRG1, SDC2, ALCAM, BGLAP, MYH6, FKBP1B, PSMA6,
KCTD12, CALB2, B4GALT1, PTPN3, IGDCC4, RARRES2, ARID5B, ZBTB24, TPMT, TRPV2, H1-10, TGDS, SIRT4, SLCO1B1, SLC1A5, PGD, KCNA5, PLEKHF1, TSLP, NAV2, OAF, TNFRSF11A, SYP, ZEB1, POU5F1,
PTX3, CKM, TBX3, ITGA5, SLC31A1, MTHFD2, RND3, ZWINT, CLCN4, LRRN1, RFLNB, FUT1, GABRA4, SERPINI1, CD52, LTBR, CLGN, MSX2, L1CAM, PPM1B, PPM1A, NFKBIZ, PROS1, NREP, SLC29A1,
SPTBN1, ALOX5AP, LBP, CYP4A11, GLS, RBL2, NRCAM, SCNN1B, MAP4, ADORA1, DKK3, SULF1, GULP1, ATP5F1E, PDCD5, CYP7A1, UBE2B, OXCT1, BAAT, GLS2, SRSF3, PELI1, CYFIP2, VAV3, RCAN2,
LRFN5, BCAS4, SPATA18, ISLR, MDFIC, TRIM26, IFI16, IGSF11, KLHL29, TCIM, IL15RA, MYCN, DBI, BMP7, EIF5, PON2, LTA, GBP2, STX3, SCNN1G, MIF, NFATC3, RGCC, GAB1, ABHD2,
MMUT, NME4, FCGR2B, ERRFI1, PPBP, HNRNPA1, PRIM2, EMP2, CLIC1, UBC, LAMP3, ITIH4, PERP, LITAF, DDR1, CDKN2D, TCF7L2, IMPA2, RBBP8, CCS, MYB, CCL26, LEFTY1, LDB2, SYT7,
RNF125, MYEF2, USP25, RAB11FIP1, IKBIP, ACTA2, MYL9, GSDME, IFIH1, PMEPA1, EIF3A, DICER1, COL8A1, COL7A1, SOAT1, GPSM2, GSTA4, STIP1, DES, WEE1, GABRB2, CALR, FANCI, TP53I11, CCL19,
SMAD7, ABHD4, RPS3A, GRIA1, PCSK1N, NTS, SYT2, ACSS2, ADAM15, KANK4, EPHB1, EPS8, WTAP, SOX11, CLDN7, NHSL1, ZFPM2, MFNG, OSBPL10, FGF1, MAFF, SNHG15, BNIP3L, CENPF, RAD50,
PCK2, SLC1A1, CALU, VEGFD, POU2F1, PRKAR2B, GCNT2, PCSK6, GLIPR1, GCHFR, OGA, MAP3K7, ATP2B4, THBS2, STK39, NFIC, CDC25C, PLA2G2A, RXRG, STC2, PTGER4, HSPA6, MIR146A, RBM17, PSPC1,
PIK3C2B, MTHFD2L, ECE2, DDX50, SEPTIN6, DCT, PDIA6, CD9, EIF4E, SMPD1, NPY1R, GRK5, QSOX1, MT1H, EIF1, ETFB, TM4SF1, ARHGDIB, DUSP2, HAO2, ITGB1, HTR1A, COMT, DRD2, SMAD3,
TMPO, CDC20, PLCG1, DNMT3B, HAL, ALDOC, STOM, IFNA1, SLC22A12, GPC1, NID1, STAT5B, INHA, CAV2, SLIT2, HIGD1A, SLC39A10, DLAT, TREX1, COL4A2, GINS1, HEY1, ABL1, EP300, GAS6,
DUSP5, MOBP, LAD1, KAZN, NTNG1, MANBA, KCNMB4, C2CD2, TMEM47, TIGAR, TTL, ARNT, HMG20B, ZNF552, SLCO1B3, LAMB1, EZR, GRB14, RRAS2, TGFBI, NIBAN1, PC, MAP3K6, KNG1

Gene list: Hematuria
The presence of blood in the urine. Hematuria may be gross hematuria (visible to the naked eye) or microscopic hematuria (detected by dipstick or microscopic examination of the urine). (Human Phenotype Ontology, HP_0000790)
Link: http://ctdbase.org/detail.go?type=disease&acc=MESH:D006417
